Gene list: Mouse Motor Cortex-cluster-Vip+ Igfbp6+ GABAergic Neuron 1
Species: Mus musculus
Database: Enrichr library Azimuth 2023
Set type: marker genes of a cell type
Resource: https://azimuth.hubmapconsortium.org/

Genes (9):
Limch1, Adgrl2, Stac, Entpd1, Plcl1, Adarb2, Ptprr, Cacna1a, Igfbp6
